coated vesicle membrane
Canis lupus familiaris, Gene Ontology annotations

The lipid bilayer surrounding a coated vesicle.

Identifier: GO:0030662
Parent terms: is a cytoplasmic vesicle membrane; is a bounding membrane of organelle; part of coated vesicle
Child terms with annotated genes: ER to Golgi transport vesicle membrane (30); vesicle coat (52); COPI-coated vesicle membrane (17); clathrin-coated vesicle membrane (47)
Aspect: cellular component
Evidence codes: IEA electronic annotation

Genes annotated directly (1):
- TEPSIN (TEPSIN adaptor related protein complex 4 accessory protein): located in, IEA

Further genes annotated to more specific terms (93):
AP1S2, SREBF1, CLTA, AP1M1, SAR1A, REEP6, ATP6V1H, SEC16A, SEC31B, PHLPP2, AP1S1, COPZ1, PDCD6, SEC23B, CLINT1, ATP6V0A1, RASSF9, NECAP1, SEC24B, SEC24C, AP4B1, TMED3, SCYL1, EPN3, NECAP2,
A0A8I3MI36, COPG1, PEF1, ATP6V1B2, KDELR3, STX17, SREBF2, ADCY8, COPG2, TMED7, SYNRG, ARCN1, ATP6V0B, DENND1A, COPE, CLBA1, CLTB, AP3B2, CLTC, VTI1A, CLTCL1, AP2B1, VMA21, COPB1, AFTPH,
A0A8I3NXR6, DIPK2A, SAR1B, SEC24A, AP1G2, SEC13, LOC119866770, ATP6AP2, GOSR2, ATP6V1D, ATP6V1A, A0A8I3MXM5, AP1M2, USO1, AP3B1, SEC16B, AP2A1, EPN2, SEC23IP, SLC30A5, SEC23A, KDELR1, EPN1, COPA, VTI1B,
SEC24D, VMA12, SLC18A3, AP2A2, A0A8I3RU45, SCAP, LOC119868747, ATP6V0C, STON1, DBNL, ENTHD1, SEC31A, AP2M1, ATP6V1C1, COPZ2, KDELR2, TBC1D5, COPB2
